PMC7471622-mmc6.xlsx-up Or Down Age Toddler adult-Unnamed 2
Homo sapiens, Enrichr library Rummagene signatures

Study: PMC7471622
Set type: gene sets mined from supplementary tables of open-access papers
Resource: https://rummagene.com/

Labelled up (15):
- EFEMP2 (EGF-like fibulin extracellular matrix protein 2)
- CCN1 (cellular communication network factor 1)
- ITGA5 (integrin subunit alpha 5)
- PMP22 (peripheral myelin protein 22)
- TIMP3 (TIMP metallopeptidase inhibitor 3)
- SPARC (secreted protein acidic and cysteine rich)
- COL4A1 (collagen type IV alpha 1 chain)
- TPM1 (tropomyosin 1)
- FGF2 (fibroblast growth factor 2)
- TPM2 (tropomyosin 2)
- CALD1 (caldesmon 1)
- LOXL2 (lysyl oxidase like 2)
- CCN2 (cellular communication network factor 2)
- THBS1 (thrombospondin 1)
- COL4A2 (collagen type IV alpha 2 chain)
